Organism: Homo sapiens
Source: Probes & Drugs

Targets (5):
- MAPT (microtubule associated protein tau): biochemical pActivity 4.93
- L3MBTL1 (L3MBTL histone methyl-lysine binding protein 1): biochemical pActivity 6.25
- RORC (RAR related orphan receptor C): biochemical pActivity 5.0
- HTT (huntingtin): biochemical pActivity 4.45
- PDLIM7 (PDZ and LIM domain 7): cellular pActivity 4.28

Compound: PD227668
